Organism: Homo sapiens
Source: Enrichr library DSigDB
Set type: genes related to a drug: targets, kinase assay hits, perturbation signatures and literature links
Resource: http://tanlab.ucdenver.edu/DSigDB/DSigDBv1.0/

Genes (36):
ABCC4 BAX BCL2 CASP3 CASP8 CASP9 CCNB1 CCNE1 CDK2 CDKN1A CEBPD CXCL8 CYP1A2 CYP2C19 CYP2C9 CYP2D6 CYP3A4 G6PD HSD17B10 IFNG IL10 IL1A IL1B IL4 IL6
MMP1 MMP13 MMP3 NOD2 PARP1 PON1 SLC2A1 TGFB1 TNF TOP1 TOP2A

Set: ciprofloxacin CTD 00005674
